Organism: Mus musculus
Source: Gene Ontology annotations
Aspect: biological process
Evidence codes: IEA electronic annotation

Genes annotated directly (1):
- Col1a1 (collagen, type I, alpha 1): involved in, IEA

GO term: cellular response to vitamin E
Any process that results in a change in state or activity of a cell (in terms of movement, secretion, enzyme production, gene expression, etc.) as a result of a vitamin E stimulus.
Identifier: GO:0071306
Parent terms: is a response to vitamin E; is a cellular response to vitamin; is a cellular response to oxygen-containing compound
